Organism: Homo sapiens
Source: ChEA3 tissue library, muscle
Content: genes co-expressed with the factor in samples of this tissue

Co-expressed genes (300):
RP11-386B13.1 RP1-232L22__B.1 RP11-603J24.7 AKR1C7P ATP1B3P1 SULT1C3 KRT8P32 RP11-49C9.2 RP11-108A14.2 EFCAB14P1 AP000275.65 RP11-690D19.4 IGHVII-33-1 RP11-561B11.2 ANXA1 ARL5AP4 RNASEH2CP1 RP11-261C10.8 TUBBP2 GLB1L CTD-2132N18.3 IGLC5 PSMD10P3 EPGN AC138645.2
PNRC2P1 SERPINB4 C8A RP5-998G20.1 WASF1P1 PPP1R42 DCAF13P3 RP11-887P2.3 ARMC10P1 CTD-2049O17.1 LDHAP7 RP3-437C15.1 PLA2G4A AC011513.3 RPS26 ZNF600 ATP6V1C1 CFAP206 RP11-321N4.5 RCN1P2 DPY19L1P2 PTGR1 MTND1P36 FBXO36P1 SPCS3
IFT57 FOLR3 RP11-11A5.1 DIRC1 TTC29 RACK1 RP6-99M1.1 CTSB GPR151 FTH1P2 GTF2IRD1P1 CDH12P4 PIGUP1 RP1-313L4.4 CTD-2319I12.10 RP1-212G6.4 CTD-2611O12.6 CCT2 PNLIPRP3 ZKSCAN7P1 EXOSC3P1 RP11-15J10.1 TRIM39-RPP21 DPM1 NMD3P2
PLPP6 PABPC1P4 PUM3 SOCS5P1 ZNF322P1 SERPINB7 RP11-447L10.1 ARMC10 PRELID3BP5 USP50 KB-67B5.12 MRPS21P1 SLC17A5 RP11-536L3.4 RP11-686D22.7 RP11-463D19.2 FKTN RCN1 HTR7P1 RP11-388G3.1 MTND2P26 KCNK2 SPDYA DNAAF11 RSL24D1P1
AC073621.2 HMGB3P32 SNX29P1 RCN1P1 RP11-51L5.5 AC125232.1 PDE1C RP1-92C4.1 AL022067.1 CH17-264B6.4 RGPD8 TYW2 SH2D4A RP11-872D17.8 UGDH POM121L14P AC093616.4 VDAC1P4 LETM1P2 PSMD14 BTBD8 RP11-152F13.10 RP11-474G23.1 RP11-490H24.5 RP11-611O2.3
PGAM1P7 JAK1 HEPHL1 SNRPGP10 MED23 PMS2 USP16 HSPA8P16 CTC-512J12.6 MTDH CFAP126 STAT1 TCEA1P4 RP11-51L5.7 PGAM4 AC098614.2 COX20P1 RAB8A PMM2P1 POMP AKR1B1 RPL4P1 DNAI3 ACO1 PMS2P10
RP1-99E18.2 RP11-203P23.2 PLOD2 GPHRA RP11-382N13.6 SSR1P2 SLC25A24 ARPC3P2 TMTC3 AC067945.3 ETF1P3 RP11-181C21.4 IFT80 MFSD1 PRMT3 SRPK1 TOMM22P2 GMPR2 EXOSC3 COPZ1 RP11-548K23.11 HNRNPA1P10 RP11-55C6.1 RHEBP2 YAP1P1
EIF4EP2 FAIM UBA5 RP11-302B13.5 ACSL3 ARMC9 RP11-111F16.2 IFNA20P SLC25A32 RLIG1 SMURF2 AC007041.2 NPM1P10 RP11-737O24.3 IPO8 FCRLB RP11-173A6.2 DUSP14 TMEM184C RP11-681L4.2 AC009237.8 PGAM1P9 DROSHA POC1B-GALNT4 NLRP10
UQCRC2P1 RP11-49I11.3 RP11-544O24.2 TM2D1 GAPDHP68 ARHGEF35 NAE1 SPATA31F2P CDC16 CYP2F1 LRRC34 SMIM15 NMT1 DHX40 NECAP2 RP11-146E23.2 RP11-554D15.2 RP11-16L9.1 PKMP5 C7orf25 SLC30A1 OR1J2 LIMA1 GORAB DNAJC25
CDH12P1 CDH12P3 RP11-974F13 ETF1 MTCYBP32 WHR1 RAB41 OR10V2P DNAJC13 RRAGC CTD-2331H12.8 ERGIC2 FAM86JP CH17-38B12.4 DDX3Y DUXAP1 LDHAP4 HTATIP2 ARHGAP21 KRT8P39 POLR3DP1 MTND4LP11 CH17-385C13.2 CAAP1 EIF2A
MTATP6P17 WDR35 SMS PTMAP8 NAMPTP1 AC019097.7 THAP12P7 MTCO3P40 MILR1 TAF1A FBXW8 NCKAP1 ANKRD36BP1 PABPC1P2 RPS3 FAM86DP NDUFAF4P4 GPX8 HTATSF1P2 RECQL ACCSL HNRNPCP1 PSME2P2 HSD17B4 SUMO2P1
RNF135 ANP32CP RARS1 RP11-214K3.25 DHX29 SLC2A3P1 YTHDF2P1 NUDCD2 LIG4 AC013470.6 RP11-45H22.1 HTRA2 TPM3P7 AC009302.2 ZNF281 PTPN12 RFX8 PALB2 STX2 LDHAP3 DENND10P1 TNPO1 SOCS4 SLC38A5 RP11-530N7.2

Transcription factor: SRY (sex determining region Y)
